PMC2669301__F1
Homo sapiens, Harmonizome dataset PFOCR Pathway Figure Associations 2024

Tyrosine kinase network regulating mast cell activation (Pathway Figure Optical Character Recognition, )

Study: PMC2669301
Link: https://pfocr.wikipathways.org/figures/PMC2669301__F1.html
Set type: pathway
Association: protein-pathway associations extracted from figures in published literature
Measurement: association by literature curation

Genes (12):
- KIT (KIT proto-oncogene, receptor tyrosine kinase)
- JAK2 (Janus kinase 2)
- GAB2 (GRB2 associated binding protein 2)
- BTK (Bruton tyrosine kinase)
- LYN (LYN proto-oncogene, Src family tyrosine kinase)
- SRC (SRC proto-oncogene, non-receptor tyrosine kinase)
- STAT1 (signal transducer and activator of transcription 1)
- FYN (FYN proto-oncogene, Src family tyrosine kinase)
- LAT2 (linker for activation of T cells family member 2)
- GRB2 (growth factor receptor bound protein 2)
- VAV1 (vav guanine nucleotide exchange factor 1)
- SYK (spleen associated tyrosine kinase)
